Phosphorylcholine (HMDB01565)
Homo sapiens, Enrichr library HMDB Metabolites

Set type: enzymes and proteins linked to a metabolite
Resource: http://www.hmdb.ca/downloads

Genes (12):
- CHKA (choline kinase alpha)
- CHKB (choline kinase beta)
- CRP (C-reactive protein)
- ELSPBP1 (epididymal sperm binding protein 1)
- ENPP7 (ectonucleotide pyrophosphatase/phosphodiesterase 7)
- PCYT1A (phosphate cytidylyltransferase 1A, choline)
- PCYT1B (phosphate cytidylyltransferase 1B, choline)
- PHOSPHO1 (phosphoethanolamine/phosphocholine phosphatase 1)
- SMPD1 (sphingomyelin phosphodiesterase 1)
- SMPD2 (sphingomyelin phosphodiesterase 2)
- SMPD3 (sphingomyelin phosphodiesterase 3)
- SMPD4 (sphingomyelin phosphodiesterase 4)
